# CGGGGAU

Organism: Sus scrofa
Source: miEAA, miRBase Seed family mature

microRNAs (1):
- ssc-miR-542-5p
